Regulator: GATA3 (GATA binding protein 3)
Species: Homo sapiens
Database: RegNetwork

Targets (467):
ABCC5, ABCG5, ABL1, ACCSL, ACIN1, ADAM10, ADCY6, ADGRL4, AKR7A2, AKR7A3, ALDH18A1, ALDH1A2, ALKBH1, AMIGO3, ANGPT1, ANKRD1, ANKRD30BL, ANKRD40, AOC3, APIP, APMAP, APTX, ARHGEF10L, ARL5C, ARRDC3-AS1,
ASAP1, ASB14, ATP2A2, ATP5PD, ATP6V1G2, ATP6V1G2-DDX39B, AUP1, B4GALT4, BAZ2B, BCO2, BMP6, BPIFB4, BRMS1L, BTBD17, C12orf42, C4orf51, C6orf136, CAPNS2, CBX5, CCDC196, CCDC9B, CCL27, CCNG2, CCR10, CD226,
CD40LG, CD55, CD8A, CD8B, CDH1, CDH3, CDK6, CDX2, CELA2A, CELF4, CENPBD2P, CENPL, CFAP44, CHCHD7, CHST11, CHST4, CLIC5, CLRN3, CNPPD1, COA8, COL18A1-AS2, COL9A2, CPEB1, CREB3L4, CRIP1,
CSF2, CSNK2A3, CTNND1, CXCL1, CXCL13, CXCR2P1, CXCR3, DBT, DCAKD, DDIT4L, DDN, DDX5, DIO1, DLAT, DMRT3, DNAJC5B, DNMT3A, DOLK, DQX1, DRAP1, DSG4, DSPP, DTD2, DUSP1, DUSP2,
EDA, EDN1, EGFR-AS1, EHF, EIF2B5, EIF4A1, EIF4G1, EN1, ENAH, ENO1, EPO, EPOR, EPS8L3, ERG, ERICH4, ERVW-1, ESR1, ESRRG, ETS1, ETS2, ETV1, ETV2, ETV3, EVC, EYA1,
EYS, FAM110D, FAM186A, FBXL19-AS1, FBXL20, FBXO2, FCGR2C, FCGR3A, FER, FERMT2, FERMT3, FGF13, FKBP2, FLOT1, FMC1, FOS, FOXC1, FOXC2, FOXD4, FOXD4L1, FOXD4L3, FOXD4L4, FOXD4L5, FOXD4L6, FOXO3,
FOXP2, FTCDNL1, FTSJ1, FUT7, GADD45G, GATA2, GATA3, GDAP2, GDPD3, GFOD1, GIT1, GLIS3, GMPPA, GNL2, GON7, GPR158-AS1, GPR179, GPR21, GRID2, GSDMB, GSE1, HES1, HMGN3-AS1, HNRNPA0, HOMER2,
HOXA11-AS, HOXA5, HOXA6, HOXA9, HOXB-AS3, HOXB2, HOXC8, HOXD11, HPSE2, HSD17B1, HSPA9, HSPBP1, IFNG, IGF2-AS, IGFLR1, IKZF5, IL10, IL12RB2, IL17B, IL4, IL5, IMPG1, INHA, INTS14, IQGAP1,
ITGA3, JUN, KAT6B, KCNJ2-AS1, KCNK3, KCNN3, KCNN4, KCTD1, KIF26A, KLK1, KRT18, KRT19, KRT71, KRT73, KRTAP21-1, KRTAP3-1, LAMA4, LAMB1, LCAT, LCNL1, LGALS4, LGR6, LIMS1, LINC00298, LINC00558,
LINC00607, LINC01121, LINC01122, LINC01124, LINC01270, LMCD1, LMO1, LMO2, LOC100128239, LOC100288123, LOC100506124, LOC100507547, LOC642366, LOX, LRIG3, LRP1, LRP2, LUC7L2, LYPLA2, MALAT1, MAP1LC3A, MAP4K5, MARVELD1, MASP1, MATN1,
MED1, MEGF8, MGC15885, MID1, MIR1205, MIR1249, MIR217, MIR3131, MIR3142, MIR4256, MIR4280, MIR4297, MIR4322, MIR4484, MIR4498, MIR4500HG, MIR4729, MIR4766, MIR548F1, MIR548F2, MIR937, MKLN1, MLH1, MMP1, MOGAT2,
MPP3, MRPL10, MS4A7, MTX2, MUC1, MYF5, MYH10, MYH13, MYO18A, NAA38, NAALADL2, NCDN, NEUROD6, NFKB1, NNAT, NOP16, NOS3, NREP, NRG1, NTM, NTRK3-AS1, NXPH4, NXT2, OAZ1, OR4D10,
OR51A7, OR52L1, OR8D4, OSGIN1, OXCT1, PABIR1, PAEP, PCDHAC2, PEX16, PIGV, PIK3R1, PKLR, PKNOX2, PLEKHA8P1, PLEKHG6, PLEKHH3, POU2F1, POU3F4, PPA1, PPP1R12B, PPP1R36, PRELID1, PROK1, PROX1, PRRT1,
PRSS22, PSD2, PSIP1, PSMC6, PTEN, PTGES3L-AARSD1, QRICH2, RAB1B, RAI14, RARB, RASL12, RBM39, RBM41, RELA, REPIN1, RGS7BP, RHCE, RIOK1, RIPOR1, ROCK1P1, RPL8, RPS26, RRM1, RSKR, RUNX1T1,
SATB1, SBF2-AS1, SCAI, SCARNA11, SCP2D1, SCRIB, SEC13, SEMA5B, SFPQ, SH2B3, SIM1, SIRT6, SLC18A1, SLC24A4, SLC25A11, SLC25A31, SLC26A7, SLC32A1, SLC33A2, SLC44A1, SLC6A19, SLC6A9, SLCO4C1, SMAD5, SMG1P2,
SMIM45, SMO, SNORA48, SNORD10, SNORD66, SNORD97, SNRNP200, SNX22, SORBS3, SOX2, SP6, SP9, SPEG, SPI1, SPRED2, SPRY2, SPTLC2, SPTSSB, SRR, SRRD, SRRM1, SSR3, SSTR3, SSUH2, ST3GAL6,
ST7-AS1, STARD4-AS1, STAT2, STAT4, STAU2-AS1, STX5, TAL1, TAMALIN, TAPT1-AS1, TBX4, TBX5-AS1, TCF7L2, TCP11L2, TEDC1, TEK, TEKT5, TEX41, TGFBR3, TMA7, TMEM204, TMEM209, TNRC18, TOP6BL, TP53, TP63,
TRA, TRAIP, TRAK1, TRAPPC4, TRAPPC6B, TRIM15, TRIM40, TRIM66, TRIML1, TRIO, TTC21B-AS1, TTC36, TTLL5, TUBB4B, UCHL3, UNC13D, UNC45A, UQCC5, USP15, VAMP3, VPS18, VPS26C, VSTM2L, WDR74, WNT1,
WNT11, ZBTB1, ZBTB20, ZBTB7B, ZCCHC14, ZDHHC17, ZEB1, ZFPM1, ZFPM2, ZFR, ZIC4, ZMYND8, ZNF219, ZNF282, ZNF436, ZNF536, ZNRD2-DT
